Structure: vasculature of pelvic urethra of male
Species: Mus musculus
Database: Alliance of Genome Resources curated wild-type expression
Identifier: EMAPA:32262
Parent terms: part of pelvic urethra of male
Aspect: anatomical structure

Genes expressed here (19):
- Axin2 (axin 2): (TS25, RNA in situ)
- Cd34 (CD34 antigen): (TS25, RNA in situ)
- Ctnnb1 (catenin beta 1): (TS28, immunohistochemistry) PMID:21936019; (TS25, immunohistochemistry) PMID:21936019
- Dnmt1 (DNA methyltransferase 1): (TS25, RNA in situ); (TS25, RNA in situ) PMID:21905163; 1 more
- Dnmt3a (DNA methyltransferase 3A): (TS25, RNA in situ); (TS25, RNA in situ) PMID:21905163
- Dnmt3b (DNA methyltransferase 3B): (TS26, RNA in situ); (TS25, RNA in situ); 2 more
- Eaf2 (ELL associated factor 2): (TS25, RNA in situ) PMID:21905163; (TS25, RNA in situ)
- Ets1 (Ets proto-oncogene 1, transcription factor): (TS25, RNA in situ); (TS25, RNA in situ) PMID:21905163
- Itga6 (integrin alpha 6): (TS25, RNA in situ) PMID:21905163; (TS25, RNA in situ)
- Jag1 (jagged 1): (TS25, RNA in situ) PMID:21905163; (TS25, RNA in situ)
- Kdm1a (lysine (K)-specific demethylase 1A): (TS28, RNA in situ); (TS25, RNA in situ); 2 more
- Kdr (kinase insert domain protein receptor): (TS25, immunohistochemistry) PMID:21936019; (TS28, immunohistochemistry) PMID:21936019; 2 more
- Mlh1 (mutL homolog 1): (TS28, RNA in situ) PMID:23920106; (TS25, RNA in situ) PMID:23920106
- Pdgfrb (platelet derived growth factor receptor, beta polypeptide): (TS25, RNA in situ) PMID:21905163; (TS25, RNA in situ)
- Pms2 (PMS1 homolog2, mismatch repair system component): (TS28, RNA in situ) PMID:23920106; (TS25, RNA in situ) PMID:23920106
- Rac1 (Rac family small GTPase 1): (TS25, RNA in situ); (TS25, RNA in situ) PMID:21905163
- Rgs5 (regulator of G-protein signaling 5): (TS25, RNA in situ); (TS25, RNA in situ) PMID:21905163
- Wnt1 (WNT family member 1): (TS25, RNA in situ)
- Wnt9a (WNT family member 9A): (TS28, RNA in situ)
